Disease: Desbuquois dysplasia
Species: Mus musculus
Database: Rat Genome Database disease ontology annotations
Description: An osteochondrodysplasia characterized by short stature, joint laxity, scoliosis, and advanced carpal ossification with a delta phalanx.
Identifier: DOID:0060462
Synonyms: Desbuquois Syndrome; micromelic dwarfism with vertebral and metaphyseal abnormalities and advanced carpotarsal ossification
Parent terms: is a polydactyly; is a osteochondrodysplasia; is a Heterotopic Ossification; is a Joint Instability; is a Dwarfism; is a Craniofacial Abnormalities
Child terms with annotated genes: Desbuquois Dysplasia 2 (1); Desbuquois Dysplasia 1 (2)
Evidence codes: IAGP association of genotype and phenotype; ISO sequence orthology

Genes annotated directly (2):
- Xylt1 (xylosyltransferase 1): ISO from CTD; ISO from ClinVar PMID:24581741
- Cant1 (calcium activated nucleotidase 1): IAGP from MouseDO; ISO from CTD; ISO from ClinVar PMID:25741868
